CETRELIMAB
Homo sapiens, DGIdb

Targets (4):
- PDCD1 (programmed cell death 1): inhibitor; ChEMBL, TTD
- FGFR2 (fibroblast growth factor receptor 2): JAX-CKB
- FGFR3 (fibroblast growth factor receptor 3): JAX-CKB
- CD274 (CD274 molecule): JAX-CKB
